RC3H1 (Homo sapiens): relations recorded in curated interaction databases

RC3H1 interacts with ACTA1 (BioGRID) [PMID 30209976]; ACTBL2 (BioGRID) [PMID 30209976]; ACTG1 (BioGRID) [PMID 26170170, 30209976]; AFG2B (BioGRID) [PMID 30209976]; AFG3L2 (BioGRID) [PMID 23663784]; AGO1 (BioGRID) [PMID 29395067]; AGO2 (IntAct/BioGRID) [PMID 25697406, 29395067]; AGO3 (BioGRID) [PMID 29395067]; AIFM1 (BioGRID) [PMID 30209976]; AKAP8L (BioGRID) [PMID 26170170]; ALB (BioGRID) [PMID 26170170]; ALDH7A1 (BioGRID) [PMID 23663784]; ALG13 (BioGRID) [PMID 29395067]; ALYREF (BioGRID) [PMID 30209976]; ANKHD1 (BioGRID) [PMID 29395067, 30209976]; ANKRD17 (BioGRID) [PMID 29395067]; AP2A1 (BioGRID) [PMID 30209976]; AP2A2 (BioGRID) [PMID 30209976]; AP2B1 (BioGRID) [PMID 30209976]; ARHGAP32 (BioGRID) [PMID 29395067]; ARPP19 (BioGRID) [PMID 35831314]; ASPH (BioGRID) [PMID 30209976]; ATAD3B (BioGRID) [PMID 29395067]; ATF1 (BioGRID) [PMID 26170170, 30209976]; ATP5F1A (BioGRID) [PMID 26170170, 30209976].
RC3H1 interacts with ATP5F1B (BioGRID) [PMID 30209976]; ATP5F1C (BioGRID) [PMID 26170170]; ATP5MF-PTCD1 (BioGRID) [PMID 30209976]; ATXN2 (BioGRID) [PMID 29395067, 30209976]; ATXN2L (BioGRID) [PMID 30209976]; B2M (IntAct) [PMID 28169297]; BAG2 (BioGRID) [PMID 32460013]; BAG4 (BioGRID) [PMID 30209976]; BCLAF1 (BioGRID) [PMID 30209976]; BOP1 (BioGRID) [PMID 30209976]; BRIX1 (BioGRID) [PMID 30209976]; BYSL (BioGRID) [PMID 30209976]; C11orf98 (BioGRID) [PMID 30209976]; C19orf53 (BioGRID) [PMID 30209976]; C1QBP (BioGRID) [PMID 30209976]; C1orf35 (BioGRID) [PMID 30209976]; C8orf33 (BioGRID) [PMID 30209976]; CAD (BioGRID) [PMID 26170170, 30209976]; CAMSAP3 (BioGRID) [PMID 26170170]; CAPRIN1 (BioGRID) [PMID 30209976]; CAPZB (BioGRID) [PMID 30209976]; CCAR2 (BioGRID) [PMID 26170170]; CCDC124 (BioGRID) [PMID 26170170]; CCDC86 (BioGRID) [PMID 30209976]; CCT6A (BioGRID) [PMID 26170170].
RC3H1 interacts with CD2BP2 (BioGRID) [PMID 26170170]; CDA (BioGRID) [PMID 22939629]; CDK12 (BioGRID) [PMID 30209976]; CDKN2A (BioGRID) [PMID 30209976]; CELF1 (BioGRID) [PMID 29395067, 30209976]; CEP135 (IntAct) [PMID 35709258]; CEP85 (BioGRID) [PMID 29395067]; CHERP (BioGRID) [PMID 30209976]; CIRBP (BioGRID) [PMID 26170170]; CKAP2 (BioGRID) [PMID 30209976]; CKB (BioGRID) [PMID 23663784]; CKM (BioGRID) [PMID 26170170]; CKMT1A (BioGRID) [PMID 30209976]; CKMT1B (BioGRID) [PMID 30209976]; CLASP2 (BioGRID) [PMID 26170170, 30209976]; CLNS1A (BioGRID) [PMID 30209976]; CMAS (BioGRID) [PMID 26170170]; CMSS1 (BioGRID) [PMID 30209976]; CNOT1 (BioGRID) [PMID 23663784, 26170170, 29395067, 30209976, 31636267, 32460013]; CNOT10 (BioGRID) [PMID 26170170, 29395067, 30209976, 32460013]; CNOT11 (BioGRID) [PMID 23663784, 26170170, 29395067, 30209976, 32460013]; CNOT2 (BioGRID) [PMID 23663784, 26170170, 29395067, 30209976]; CNOT3 (BioGRID) [PMID 23663784, 26170170, 29395067, 30209976]; CNOT6L (BioGRID) [PMID 23663784, 26170170, 29395067]; CNOT7 (BioGRID) [PMID 23663784, 26170170, 29395067, 30209976, 32460013, 34887419].
RC3H1 interacts with CNOT8 (BioGRID) [PMID 23663784, 26170170]; CNOT9 (BioGRID) [PMID 23663784, 26170170, 29395067, 30209976, 32460013]; CNP (BioGRID) [PMID 30209976]; CORO1C (BioGRID) [PMID 30209976]; CPEB1 (IntAct/BioGRID) [PMID 35140242]; CPEB4 (BioGRID) [PMID 29395067]; CPSF6 (BioGRID) [PMID 30209976]; CSDE1 (BioGRID) [PMID 29395067]; CXCL2 (BioGRID) [PMID 31451648]; DAP3 (BioGRID) [PMID 30209976]; DAZL (BioGRID) [PMID 29395067]; DCAF4 (BioGRID) [PMID 37689310]; DCD (BioGRID) [PMID 26170170]; DDX1 (BioGRID) [PMID 22939629, 30209976]; DDX17 (BioGRID) [PMID 26170170, 30209976]; DDX18 (BioGRID) [PMID 30209976]; DDX21 (BioGRID) [PMID 23663784, 30209976]; DDX24 (BioGRID) [PMID 30209976]; DDX28 (BioGRID) [PMID 30209976]; DDX3X (BioGRID) [PMID 23663784, 29395067, 30209976]; DDX41 (BioGRID) [PMID 30209976]; DDX46 (BioGRID) [PMID 26170170]; DDX47 (BioGRID) [PMID 30209976]; DDX50 (BioGRID) [PMID 30209976]; DDX52 (BioGRID) [PMID 30209976].
RC3H1 interacts with DDX54 (BioGRID) [PMID 30209976]; DDX55 (BioGRID) [PMID 30209976]; DDX56 (BioGRID) [PMID 30209976]; DDX6 (IntAct/BioGRID) [PMID 22939629, 25697406]; DHX15 (BioGRID) [PMID 30209976]; DHX30 (BioGRID) [PMID 23663784, 30209976]; DHX36 (BioGRID) [PMID 30209976]; DHX37 (BioGRID) [PMID 30209976]; DHX57 (BioGRID) [PMID 30209976]; DHX9 (BioGRID) [PMID 30209976]; DIMT1 (BioGRID) [PMID 30209976]; DKC1 (BioGRID) [PMID 30209976]; DKK1 (BioGRID) [PMID 31451648]; DNAJA1 (BioGRID) [PMID 30209976]; DNAJA2 (BioGRID) [PMID 30209976]; DNAJA3 (BioGRID) [PMID 30209976]; DNAJB6 (BioGRID) [PMID 30209976]; DNAJC9 (BioGRID) [PMID 30209976]; DTWD2 (BioGRID) [PMID 30209976]; E2F7 (BioGRID) [PMID 26170170]; EDC4 (BioGRID) [PMID 31636267]; EDF1 (BioGRID) [PMID 26170170]; EEF1A1 (BioGRID) [PMID 30209976]; EEF1D (BioGRID) [PMID 26170170]; EFTUD2 (BioGRID) [PMID 30209976].
RC3H1 interacts with EIF2A (BioGRID) [PMID 30209976]; EIF2B2 (BioGRID) [PMID 30209976]; EIF3F (BioGRID) [PMID 30209976]; EIF3I (BioGRID) [PMID 26170170]; EIF4A1 (BioGRID) [PMID 30209976]; EIF4B (BioGRID) [PMID 26170170, 30209976]; EIF4ENIF1 (BioGRID) [PMID 29395067, 30209976]; EIF4G1 (BioGRID) [PMID 26170170, 30209976]; EIF5B (BioGRID) [PMID 30209976]; EIF6 (BioGRID) [PMID 30209976]; ELAVL1 (BioGRID) [PMID 30209976]; EPB41L5 (BioGRID) [PMID 30209976]; ERH (BioGRID) [PMID 26170170]; EWSR1 (BioGRID) [PMID 30209976]; EXOSC10 (BioGRID) [PMID 30209976]; EXOSC2 (BioGRID) [PMID 30209976]; FAM120A (BioGRID) [PMID 29395067, 30209976]; FAM120C (BioGRID) [PMID 29395067]; FAM168A (BioGRID) [PMID 33961781]; FAM193A (BioGRID) [PMID 30209976]; FAM98A (BioGRID) [PMID 30209976]; FARSA (BioGRID) [PMID 26170170, 35831314]; FAU (BioGRID) [PMID 26170170, 30209976, 34589082]; FBL (BioGRID) [PMID 26170170, 30209976, 34079125]; FIP1L1 (BioGRID) [PMID 30209976].
RC3H1 interacts with FMR1 (BioGRID) [PMID 29395067]; FUBP3 (BioGRID) [PMID 29395067, 30209976]; FUS (BioGRID) [PMID 26170170, 30209976]; FXR1 (BioGRID) [PMID 29395067, 30209976]; FXR2 (BioGRID) [PMID 29395067, 30209976]; G3BP1 (BioGRID) [PMID 29395067]; G3BP2 (BioGRID) [PMID 30209976]; GARRE1 (BioGRID) [PMID 29395067]; GCN1 (BioGRID) [PMID 26170170]; GEMIN5 (BioGRID) [PMID 30209976]; GLA (BioGRID) [PMID 23663784]; GLDC (BioGRID) [PMID 34244482]; GLYR1 (BioGRID) [PMID 30209976]; GNL2 (BioGRID) [PMID 30209976]; GNL3 (BioGRID) [PMID 30209976]; GPATCH4 (BioGRID) [PMID 30209976]; GRSF1 (BioGRID) [PMID 30209976]; GRWD1 (BioGRID) [PMID 30209976]; GTPBP4 (BioGRID) [PMID 30209976]; H1-0 (BioGRID) [PMID 30209976]; H1-10 (BioGRID) [PMID 30209976]; H1-2 (BioGRID) [PMID 26170170]; H1-4 (BioGRID) [PMID 30209976]; H2AC18 (BioGRID) [PMID 30209976]; H2AC19 (BioGRID) [PMID 30209976].
RC3H1 interacts with H2AC21 (BioGRID) [PMID 30209976]; H2AZ1 (BioGRID) [PMID 30209976]; H2BC12 (BioGRID) [PMID 30209976]; H2BC3 (BioGRID) [PMID 30209976]; H3-3A (BioGRID) [PMID 30209976]; H3-3B (BioGRID) [PMID 30209976]; H3C1 (BioGRID) [PMID 30209976]; H3C10 (BioGRID) [PMID 30209976]; H3C11 (BioGRID) [PMID 30209976]; H3C12 (BioGRID) [PMID 30209976]; H3C13 (BioGRID) [PMID 30209976]; H3C14 (BioGRID) [PMID 30209976]; H3C15 (BioGRID) [PMID 30209976]; H3C2 (BioGRID) [PMID 30209976]; H3C3 (BioGRID) [PMID 30209976]; H3C4 (BioGRID) [PMID 30209976]; H3C6 (BioGRID) [PMID 30209976]; H3C7 (BioGRID) [PMID 30209976]; H3C8 (BioGRID) [PMID 30209976]; H4C1 (BioGRID) [PMID 30209976]; H4C11 (BioGRID) [PMID 30209976]; H4C12 (BioGRID) [PMID 30209976]; H4C13 (BioGRID) [PMID 30209976]; H4C14 (BioGRID) [PMID 30209976]; H4C15 (BioGRID) [PMID 30209976].
RC3H1 interacts with H4C16 (BioGRID) [PMID 30209976]; H4C2 (BioGRID) [PMID 30209976]; H4C3 (BioGRID) [PMID 30209976]; H4C4 (BioGRID) [PMID 30209976]; H4C5 (BioGRID) [PMID 30209976]; H4C6 (BioGRID) [PMID 30209976]; H4C8 (BioGRID) [PMID 30209976]; H4C9 (BioGRID) [PMID 30209976]; HADHA (BioGRID) [PMID 30209976]; HAX1 (BioGRID) [PMID 30209976]; HELZ (BioGRID) [PMID 29395067, 30209976]; HERC5 (BioGRID) [PMID 30209976]; HIGD1A (BioGRID) [PMID 30209976]; HIP1R (BioGRID) [PMID 35831314]; HNRNPA0 (BioGRID) [PMID 30209976]; HNRNPA1 (BioGRID) [PMID 30209976]; HNRNPA2B1 (BioGRID) [PMID 26170170, 30209976]; HNRNPA3 (BioGRID) [PMID 29395067]; HNRNPAB (BioGRID) [PMID 30209976]; HNRNPC (BioGRID) [PMID 23663784, 29395067, 30209976]; HNRNPD (BioGRID) [PMID 30209976]; HNRNPDL (BioGRID) [PMID 30209976]; HNRNPF (BioGRID) [PMID 30209976]; HNRNPH1 (BioGRID) [PMID 30209976]; HNRNPH2 (BioGRID) [PMID 30209976].
RC3H1 interacts with HNRNPK (BioGRID) [PMID 26170170]; HNRNPL (BioGRID) [PMID 30209976]; HNRNPM (BioGRID) [PMID 23663784, 30209976]; HNRNPR (BioGRID) [PMID 26170170, 30209976]; HNRNPU (BioGRID) [PMID 26170170, 30209976]; HNRNPUL1 (BioGRID) [PMID 30209976]; HNRNPUL2 (BioGRID) [PMID 30209976]; HSD17B10 (BioGRID) [PMID 30209976]; HSD17B4 (BioGRID) [PMID 23663784]; HSDL2 (BioGRID) [PMID 35831314]; HSPA1A (BioGRID) [PMID 30209976, 33961781]; HSPA1B (BioGRID) [PMID 30209976, 33961781]; HSPA2 (BioGRID) [PMID 30209976]; HSPA4 (BioGRID) [PMID 30209976]; HSPA4L (BioGRID) [PMID 30209976]; HSPA5 (BioGRID) [PMID 26170170, 30209976]; HSPA6 (BioGRID) [PMID 26170170, 30209976]; HSPA7 (BioGRID) [PMID 30209976, 33961781]; HSPA8 (BioGRID) [PMID 30209976]; HSPA9 (BioGRID) [PMID 30209976]; HSPB1 (BioGRID) [PMID 30209976]; HSPD1 (BioGRID) [PMID 26170170]; HSPH1 (BioGRID) [PMID 30209976]; ICOS (BioGRID) [PMID 29352114]; IGF2BP1 (BioGRID) [PMID 23663784, 29395067, 30209976].
RC3H1 interacts with IGF2BP2 (BioGRID) [PMID 23663784, 29395067, 30209976]; IGF2BP3 (BioGRID) [PMID 23663784, 30209976]; IL6 (BioGRID) [PMID 31451648]; ILF2 (BioGRID) [PMID 23663784, 30209976]; ILF3 (BioGRID) [PMID 30209976]; IMP4 (BioGRID) [PMID 30209976]; IRAK1 (BioGRID) [PMID 30209976]; IRF1 (BioGRID) [PMID 31451648]; IRF2BPL (BioGRID) [PMID 31451648]; IRS4 (BioGRID) [PMID 26170170, 30209976]; KCTD5 (BioGRID) [PMID 30209976]; KIF11 (BioGRID) [PMID 26170170, 30209976]; KPNA2 (BioGRID) [PMID 30209976]; KRI1 (BioGRID) [PMID 30209976]; KRR1 (BioGRID) [PMID 30209976]; KRT1 (BioGRID) [PMID 30209976]; KRT10 (BioGRID) [PMID 30209976]; KRT16 (BioGRID) [PMID 30209976]; KRT2 (BioGRID) [PMID 26170170, 30209976]; KRT31 (BioGRID) [PMID 30209976]; KRT5 (BioGRID) [PMID 26170170]; KRT85 (BioGRID) [PMID 30209976]; KRT9 (BioGRID) [PMID 26170170, 30209976]; LARP1 (BioGRID) [PMID 23663784, 26170170, 30209976]; LARP1B (BioGRID) [PMID 30209976].
RC3H1 interacts with LARP4 (BioGRID) [PMID 30209976]; LARP4B (BioGRID) [PMID 30209976]; LIN28B (BioGRID) [PMID 30209976]; LRPPRC (BioGRID) [PMID 30209976]; LSM14A (BioGRID) [PMID 29395067]; LTV1 (BioGRID) [PMID 30209976]; LUC7L (BioGRID) [PMID 26170170]; LUC7L2 (BioGRID) [PMID 26170170, 30209976]; LUC7L3 (BioGRID) [PMID 30209976]; LYAR (BioGRID) [PMID 30209976]; MAP7 (BioGRID) [PMID 26170170, 32446391]; MARK2 (BioGRID) [PMID 30209976]; MARK3 (BioGRID) [PMID 30209976]; MATR3 (BioGRID) [PMID 26170170, 30209976]; MAZ (BioGRID) [PMID 30209976]; MCM7 (BioGRID) [PMID 26170170]; MELK (BioGRID) [PMID 30209976]; MEX3A (BioGRID) [PMID 32460013]; MEX3B (BioGRID) [PMID 29395067]; MGA (BioGRID) [PMID 26170170]; MKRN2 (BioGRID) [PMID 29395067]; MMP2 (BioGRID) [PMID 31451648]; MOGS (BioGRID) [PMID 30209976]; MORF4L2 (BioGRID) [PMID 30209976]; MOV10 (BioGRID) [PMID 23663784, 29395067, 30209976].
RC3H1 interacts with MPHOSPH10 (BioGRID) [PMID 30209976]; MRM3 (BioGRID) [PMID 30209976]; MRPL1 (BioGRID) [PMID 30209976]; MRPL11 (BioGRID) [PMID 30209976]; MRPL12 (BioGRID) [PMID 30209976]; MRPL14 (BioGRID) [PMID 26170170]; MRPL15 (BioGRID) [PMID 30209976]; MRPL20 (BioGRID) [PMID 30209976]; MRPL22 (BioGRID) [PMID 30209976]; MRPL23 (BioGRID) [PMID 30209976]; MRPL24 (BioGRID) [PMID 26170170]; MRPL27 (BioGRID) [PMID 30209976]; MRPL3 (BioGRID) [PMID 30209976]; MRPL39 (BioGRID) [PMID 30209976]; MRPL4 (BioGRID) [PMID 30209976]; MRPL41 (BioGRID) [PMID 30209976]; MRPL43 (BioGRID) [PMID 30209976]; MRPL46 (BioGRID) [PMID 30209976]; MRPL50 (BioGRID) [PMID 30209976]; MRPL52 (BioGRID) [PMID 30209976]; MRPL53 (BioGRID) [PMID 30209976]; MRPL54 (BioGRID) [PMID 30209976]; MRPS10 (BioGRID) [PMID 30209976]; MRPS16 (BioGRID) [PMID 30209976]; MRPS17 (BioGRID) [PMID 30209976].
RC3H1 interacts with MRPS18B (BioGRID) [PMID 30209976]; MRPS2 (BioGRID) [PMID 30209976]; MRPS22 (BioGRID) [PMID 30209976]; MRPS24 (BioGRID) [PMID 30209976]; MRPS25 (BioGRID) [PMID 30209976]; MRPS26 (BioGRID) [PMID 30209976]; MRPS27 (BioGRID) [PMID 30209976]; MRPS31 (BioGRID) [PMID 30209976]; MRPS34 (BioGRID) [PMID 30209976]; MRPS35 (BioGRID) [PMID 30209976]; MRPS5 (BioGRID) [PMID 30209976]; MRPS6 (BioGRID) [PMID 30209976]; MRPS9 (BioGRID) [PMID 30209976]; MRTO4 (BioGRID) [PMID 30209976]; MSI1 (BioGRID) [PMID 30209976]; MSI2 (BioGRID) [PMID 30209976]; MTDH (BioGRID) [PMID 30209976]; MTREX (BioGRID) [PMID 30209976]; MYBBP1A (BioGRID) [PMID 30209976]; MYCBP (BioGRID) [PMID 30209976]; NAF1 (BioGRID) [PMID 30209976]; NAP1L1 (BioGRID) [PMID 30209976]; NAT10 (BioGRID) [PMID 30209976]; NCAPH (BioGRID) [PMID 26170170]; NCBP1 (BioGRID) [PMID 30209976].
RC3H1 interacts with NCBP2 (BioGRID) [PMID 30209976]; NCL (BioGRID) [PMID 26170170, 30209976]; NIFK (BioGRID) [PMID 30209976]; NIP7 (BioGRID) [PMID 30209976]; NKAP (BioGRID) [PMID 30209976]; NKRF (BioGRID) [PMID 30209976]; NOA1 (BioGRID) [PMID 30209976]; NOC3L (BioGRID) [PMID 30209976]; NOC4L (BioGRID) [PMID 30209976]; NOL6 (BioGRID) [PMID 30209976]; NONO (BioGRID) [PMID 26170170, 30209976]; NOP10 (BioGRID) [PMID 30209976]; NOP16 (BioGRID) [PMID 30209976]; NOP2 (BioGRID) [PMID 30209976]; NOP56 (BioGRID) [PMID 30209976]; NOP58 (BioGRID) [PMID 30209976]; NOP9 (BioGRID) [PMID 30209976]; NPM1 (BioGRID) [PMID 26170170, 30209976]; NUDT21 (BioGRID) [PMID 30209976]; NUFIP2 (BioGRID) [PMID 26170170, 29352114, 30209976]; NUP35 (BioGRID) [PMID 32344865]; OBI1 (BioGRID) [PMID 26170170, 34887419]; OGT (BioGRID) [PMID 26170170]; OTUD4 (BioGRID) [PMID 26170170, 29395067, 30209976]; P4HB (BioGRID) [PMID 23663784].
RC3H1 interacts with PABPC1 (BioGRID) [PMID 23663784, 29395067, 32460013]; PABPC3 (BioGRID) [PMID 30209976]; PABPC4 (BioGRID) [PMID 23663784, 30209976]; PABPC5 (BioGRID) [PMID 30209976]; PABPN1 (BioGRID) [PMID 26170170]; PAIP2 (BioGRID) [PMID 29395067, 30209976]; PAN3 (BioGRID) [PMID 30209976]; PARP1 (BioGRID) [PMID 26170170]; PATL1 (BioGRID) [PMID 29395067, 30209976]; PCBP1 (BioGRID) [PMID 30209976]; PCBP2 (BioGRID) [PMID 23663784, 30209976]; PCMT1 (BioGRID) [PMID 30209976]; PDCD11 (BioGRID) [PMID 30209976]; PDCD6 (BioGRID) [PMID 32460013]; PDIA6 (BioGRID) [PMID 23663784]; PEG10 (BioGRID) [PMID 26170170]; PES1 (BioGRID) [PMID 30209976]; PHAX (BioGRID) [PMID 30209976]; PHB2 (BioGRID) [PMID 23663784]; PHF6 (BioGRID) [PMID 30209976]; PHGDH (BioGRID) [PMID 26170170]; PIP5K1A (BioGRID) [PMID 30209976]; PKM (BioGRID) [PMID 23663784]; PLOD1 (BioGRID) [PMID 30209976]; PLRG1 (BioGRID) [PMID 30209976].
RC3H1 interacts with PNO1 (BioGRID) [PMID 30209976]; POLR1B (BioGRID) [PMID 30209976]; POLR1G (BioGRID) [PMID 30209976]; POLRMT (BioGRID) [PMID 30209976]; POP1 (BioGRID) [PMID 30209976]; PPAN (BioGRID) [PMID 30209976]; PPIA (BioGRID) [PMID 26170170]; PPIB (BioGRID) [PMID 26170170]; PRDX1 (BioGRID) [PMID 30209976]; PRDX4 (BioGRID) [PMID 26170170]; PRKRA (BioGRID) [PMID 30209976]; PRMT5 (BioGRID) [PMID 30209976]; PRP4K (BioGRID) [PMID 30209976]; PRPF19 (BioGRID) [PMID 30209976, 32460013]; PRPF31 (BioGRID) [PMID 26170170]; PRPF6 (BioGRID) [PMID 26170170]; PRPF8 (BioGRID) [PMID 30209976]; PRRC2A (BioGRID) [PMID 29395067, 30209976]; PRRC2B (BioGRID) [PMID 29395067]; PRRC2C (BioGRID) [PMID 30209976]; PRSS3 (BioGRID) [PMID 26170170]; PSMC3 (BioGRID) [PMID 26170170]; PSMD11 (BioGRID) [PMID 26170170]; PTBP1 (BioGRID) [PMID 30209976]; PTBP3 (BioGRID) [PMID 35831314].
RC3H1 interacts with PTCD3 (BioGRID) [PMID 30209976]; PUF60 (BioGRID) [PMID 30209976]; PUM1 (BioGRID) [PMID 26170170, 29395067]; PURA (BioGRID) [PMID 30209976]; PURB (BioGRID) [PMID 30209976]; PWP1 (BioGRID) [PMID 30209976]; PYCR2 (BioGRID) [PMID 23663784]; PYM1 (BioGRID) [PMID 30209976]; QPCTL (BioGRID) [PMID 30209976]; R3HDM1 (BioGRID) [PMID 29395067]; R3HDM2 (BioGRID) [PMID 29395067]; RAB14 (BioGRID) [PMID 35831314]; RACK1 (BioGRID) [PMID 23663784, 30209976]; RALY (BioGRID) [PMID 29395067]; RAN (BioGRID) [PMID 26170170]; RARA (BioGRID) [PMID 26170170, 30209976]; RAVER1 (BioGRID) [PMID 26170170]; RBBP7 (BioGRID) [PMID 30209976]; RBM10 (BioGRID) [PMID 30209976]; RBM14 (BioGRID) [PMID 30209976]; RBM15 (BioGRID) [PMID 30209976]; RBM19 (BioGRID) [PMID 30209976]; RBM25 (BioGRID) [PMID 30209976]; RBM27 (BioGRID) [PMID 30209976]; RBM28 (BioGRID) [PMID 30209976].
RC3H1 interacts with RBM3 (BioGRID) [PMID 26170170, 30209976]; RBM34 (BioGRID) [PMID 30209976]; RBM39 (BioGRID) [PMID 30209976]; RBM42 (BioGRID) [PMID 30209976]; RBM47 (BioGRID) [PMID 29395067]; RBMS1 (BioGRID) [PMID 29395067, 30209976]; RBMX (BioGRID) [PMID 23663784, 30209976]; RC3H2 (BioGRID) [PMID 23663784, 26170170, 29395067, 30209976, 32460013]; RCC2 (BioGRID) [PMID 26170170]; RCL1 (BioGRID) [PMID 30209976]; REXO4 (BioGRID) [PMID 30209976]; RFC1 (BioGRID) [PMID 30209976]; RFC3 (BioGRID) [PMID 30209976]; RFC5 (BioGRID) [PMID 30209976]; RIGI (BioGRID) [PMID 32513696]; RIOK1 (BioGRID) [PMID 26170170, 30209976]; RNF10 (BioGRID) [PMID 30209976]; RNF169 (BioGRID) [PMID 35831314]; RNF214 (BioGRID) [PMID 29395067]; RO60 (BioGRID) [PMID 30209976]; RPF1 (BioGRID) [PMID 30209976]; RPF2 (BioGRID) [PMID 30209976]; RPL10 (BioGRID) [PMID 30209976]; RPL10A (BioGRID) [PMID 30209976]; RPL11 (BioGRID) [PMID 26170170, 30209976].
RC3H1 interacts with RPL12 (BioGRID) [PMID 26170170, 30209976]; RPL13 (BioGRID) [PMID 26170170, 30209976]; RPL13A (BioGRID) [PMID 30209976]; RPL14 (BioGRID) [PMID 30209976]; RPL15 (BioGRID) [PMID 30209976]; RPL17 (BioGRID) [PMID 30209976]; RPL18 (BioGRID) [PMID 26170170, 30209976]; RPL18A (BioGRID) [PMID 30209976]; RPL19 (BioGRID) [PMID 30209976]; RPL21 (BioGRID) [PMID 30209976]; RPL22 (BioGRID) [PMID 26170170, 30209976]; RPL22L1 (BioGRID) [PMID 30209976]; RPL23 (BioGRID) [PMID 26170170, 30209976]; RPL23A (BioGRID) [PMID 26170170, 30209976]; RPL24 (BioGRID) [PMID 26170170, 30209976]; RPL27 (BioGRID) [PMID 30209976]; RPL27A (BioGRID) [PMID 26170170, 30209976]; RPL28 (BioGRID) [PMID 26170170]; RPL29 (BioGRID) [PMID 26170170, 30209976]; RPL3 (BioGRID) [PMID 30209976]; RPL30 (BioGRID) [PMID 26170170, 30209976]; RPL31 (BioGRID) [PMID 30209976]; RPL32 (BioGRID) [PMID 30209976]; RPL35 (BioGRID) [PMID 30209976]; RPL36 (BioGRID) [PMID 30209976].
RC3H1 interacts with RPL36A (BioGRID) [PMID 30209976]; RPL36AL (BioGRID) [PMID 30209976]; RPL37A (BioGRID) [PMID 30209976]; RPL38 (BioGRID) [PMID 26170170, 30209976]; RPL4 (BioGRID) [PMID 26170170, 30209976]; RPL5 (BioGRID) [PMID 30209976]; RPL7 (BioGRID) [PMID 26170170, 30209976]; RPL7A (BioGRID) [PMID 30209976]; RPL8 (BioGRID) [PMID 26170170, 30209976]; RPL9 (BioGRID) [PMID 26170170]; RPL9P7 (BioGRID) [PMID 26170170]; RPL9P8 (BioGRID) [PMID 26170170]; RPLP0 (BioGRID) [PMID 30209976]; RPLP1 (BioGRID) [PMID 30209976]; RPLP2 (BioGRID) [PMID 30209976]; RPN1 (BioGRID) [PMID 26170170]; RPS10 (BioGRID) [PMID 26170170, 30209976]; RPS11 (BioGRID) [PMID 26170170, 30209976]; RPS12 (BioGRID) [PMID 30209976]; RPS13 (BioGRID) [PMID 26170170, 30209976]; RPS14 (BioGRID) [PMID 26170170, 30209976]; RPS15 (BioGRID) [PMID 30209976]; RPS15A (BioGRID) [PMID 26170170, 30209976]; RPS16 (BioGRID) [PMID 26170170, 30209976]; RPS17 (BioGRID) [PMID 26170170, 30209976].
RC3H1 interacts with RPS18 (BioGRID) [PMID 30209976]; RPS19 (BioGRID) [PMID 26170170, 30209976]; RPS2 (BioGRID) [PMID 26170170, 30209976]; RPS20 (BioGRID) [PMID 26170170, 30209976]; RPS21 (BioGRID) [PMID 30209976]; RPS23 (BioGRID) [PMID 30209976]; RPS24 (BioGRID) [PMID 26170170, 30209976]; RPS25 (BioGRID) [PMID 26170170, 30209976]; RPS27 (BioGRID) [PMID 30209976]; RPS27A (BioGRID) [PMID 30209976]; RPS28 (BioGRID) [PMID 30209976]; RPS29 (BioGRID) [PMID 30209976]; RPS3 (BioGRID) [PMID 26170170, 30209976]; RPS3A (BioGRID) [PMID 26170170, 30209976]; RPS4X (BioGRID) [PMID 30209976]; RPS5 (BioGRID) [PMID 26170170, 30209976]; RPS6 (BioGRID) [PMID 26170170, 30209976]; RPS7 (BioGRID) [PMID 26170170, 30209976]; RPS8 (BioGRID) [PMID 26170170, 30209976]; RPSA (BioGRID) [PMID 30209976]; RRP12 (BioGRID) [PMID 30209976]; RRP1B (BioGRID) [PMID 30209976]; RRP9 (BioGRID) [PMID 30209976]; RRS1 (BioGRID) [PMID 30209976]; RSL1D1 (BioGRID) [PMID 30209976].
RC3H1 interacts with RTCB (BioGRID) [PMID 30209976]; SART1 (BioGRID) [PMID 30209976]; SART3 (BioGRID) [PMID 30209976, 32460013]; SDAD1 (BioGRID) [PMID 30209976]; SEC16A (BioGRID) [PMID 26170170, 30209976]; SERBP1 (BioGRID) [PMID 23663784, 26170170, 30209976]; SF1 (BioGRID) [PMID 30209976]; SF3B1 (BioGRID) [PMID 30209976]; SF3B2 (BioGRID) [PMID 26170170, 30209976]; SF3B3 (BioGRID) [PMID 30209976]; SFPQ (BioGRID) [PMID 26170170]; SH3PXD2B (BioGRID) [PMID 35831314]; SKP1 (BioGRID) [PMID 30209976]; SLBP (BioGRID) [PMID 30209976]; SLC1A5 (BioGRID) [PMID 23663784]; SLC25A1 (BioGRID) [PMID 30209976]; SLC25A11 (BioGRID) [PMID 26170170]; SLC25A3 (BioGRID) [PMID 26170170, 30209976]; SLC25A5 (BioGRID) [PMID 26170170, 30209976]; SLC30A3 (BioGRID) [PMID 30209976]; SLIRP (BioGRID) [PMID 30209976]; SMAP2 (BioGRID) [PMID 29395067]; SMARCC1 (BioGRID) [PMID 30209976]; SMC2 (BioGRID) [PMID 26170170]; SMG7 (BioGRID) [PMID 29395067].
RC3H1 interacts with SNRNP200 (BioGRID) [PMID 26170170, 30209976]; SNRNP40 (BioGRID) [PMID 30209976]; SNRNP70 (BioGRID) [PMID 30209976]; SNRPA (BioGRID) [PMID 30209976]; SNRPA1 (BioGRID) [PMID 30209976]; SNRPB2 (BioGRID) [PMID 30209976]; SNRPD1 (BioGRID) [PMID 30209976]; SNRPD2 (BioGRID) [PMID 26170170, 30209976]; SNRPD3 (BioGRID) [PMID 26170170]; SNRPE (BioGRID) [PMID 30209976]; SNRPG (BioGRID) [PMID 30209976]; SNRPN (BioGRID) [PMID 30209976]; SNU13 (BioGRID) [PMID 30209976]; SPATS2L (BioGRID) [PMID 30209976]; SPIN1 (BioGRID) [PMID 30209976]; SPINDOC (BioGRID) [PMID 26170170, 30209976]; SPNS1 (BioGRID) [PMID 30209976]; SPTBN1 (BioGRID) [PMID 30209976]; SPTY2D1 (BioGRID) [PMID 30209976]; SQSTM1 (BioGRID) [PMID 34079125]; SRBD1 (BioGRID) [PMID 30209976]; SREK1 (BioGRID) [PMID 30209976]; SRFBP1 (BioGRID) [PMID 30209976]; SRP68 (BioGRID) [PMID 30209976]; SRP72 (BioGRID) [PMID 30209976].
RC3H1 interacts with SRPK1 (BioGRID) [PMID 30209976]; SRPK2 (BioGRID) [PMID 30209976]; SRRM1 (BioGRID) [PMID 30209976]; SRRM2 (BioGRID) [PMID 26170170]; SRSF1 (BioGRID) [PMID 30209976]; SRSF10 (BioGRID) [PMID 30209976]; SRSF2 (BioGRID) [PMID 30209976]; SRSF3 (BioGRID) [PMID 30209976]; SRSF4 (BioGRID) [PMID 30209976]; SRSF6 (BioGRID) [PMID 30209976]; SRSF7 (BioGRID) [PMID 30209976]; SRSF9 (BioGRID) [PMID 30209976]; SSBP1 (BioGRID) [PMID 30209976]; STAU1 (BioGRID) [PMID 26170170, 36232890]; STK38 (BioGRID) [PMID 26170170]; STK38L (BioGRID) [PMID 26170170]; STOML2 (BioGRID) [PMID 23663784]; SUGP2 (BioGRID) [PMID 30209976]; SUN2 (BioGRID) [PMID 30209976]; SYNCRIP (BioGRID) [PMID 29395067, 30209976]; SYNE3 (BioGRID) [PMID 34079125]; TAB1 (BioGRID) [PMID 30209976]; TBL3 (BioGRID) [PMID 30209976]; TDRD3 (BioGRID) [PMID 29395067, 30209976]; THRAP3 (BioGRID) [PMID 30209976].
RC3H1 interacts with TMA16 (BioGRID) [PMID 30209976]; TNF (BioGRID) [PMID 25026078]; TNFRSF4 (BioGRID) [PMID 29352114]; TNKS1BP1 (BioGRID) [PMID 23663784, 26170170, 29395067]; TNRC6A (BioGRID) [PMID 29395067]; TNRC6B (BioGRID) [PMID 29395067]; TNRC6C (BioGRID) [PMID 29395067]; TOP1 (BioGRID) [PMID 30209976]; TPM2 (BioGRID) [PMID 26170170]; TRA2B (BioGRID) [PMID 30209976]; TRIM21 (BioGRID) [PMID 26170170]; TRIM25 (BioGRID) [PMID 29117863]; TRIM28 (BioGRID) [PMID 26170170, 30209976]; TRMT1L (BioGRID) [PMID 30209976]; TSR1 (BioGRID) [PMID 30209976]; TUBA1A (BioGRID) [PMID 30209976]; TUBA1B (BioGRID) [PMID 30209976]; TUBA1C (BioGRID) [PMID 30209976]; TUBA4A (BioGRID) [PMID 30209976]; TUBA8 (BioGRID) [PMID 30209976]; TUBB (BioGRID) [PMID 30209976]; TYRP1 (BioGRID) [PMID 26170170]; U2AF2 (BioGRID) [PMID 30209976]; U2SURP (BioGRID) [PMID 30209976]; UBAP2L (BioGRID) [PMID 26170170, 29395067].
RC3H1 interacts with UBE2A (BioGRID) [PMID 26489670]; UBE2B (BioGRID) [PMID 26489670]; UBE2D2 (BioGRID) [PMID 26489670]; UBE2F (BioGRID) [PMID 26489670]; UBE2G1 (BioGRID) [PMID 26489670]; UBE2G2 (BioGRID) [PMID 26489670]; UBE2L3 (BioGRID) [PMID 26489670]; UBE2N (BioGRID) [PMID 26489670]; UBE2V1 (BioGRID) [PMID 26489670]; UBE2V2 (BioGRID) [PMID 26489670]; UCP3 (BioGRID) [PMID 30295819, 32491174]; UNK (BioGRID) [PMID 29395067]; UPF1 (BioGRID) [PMID 23663784, 29395067, 30209976]; UPF3B (BioGRID) [PMID 30209976]; USP10 (BioGRID) [PMID 30209976]; USP15 (BioGRID) [PMID 30209976]; USP54 (BioGRID) [PMID 29395067]; USP9X (BioGRID) [PMID 30209976]; UTP18 (BioGRID) [PMID 30209976]; VARS1 (BioGRID) [PMID 26170170]; VCP (BioGRID) [PMID 30209976]; VIM (BioGRID) [PMID 23663784, 26170170]; WDR36 (BioGRID) [PMID 30209976]; WDR55 (BioGRID) [PMID 30209976]; WDR77 (BioGRID) [PMID 30209976].
RC3H1 interacts with WIZ (BioGRID) [PMID 26170170]; WWOX (BioGRID) [PMID 24550385]; WWP2 (BioGRID) [PMID 31048545, 33961781]; XAB2 (BioGRID) [PMID 30209976]; XRCC5 (BioGRID) [PMID 30209976]; XRCC6 (BioGRID) [PMID 26170170, 30209976]; XRN1 (BioGRID) [PMID 29395067]; YBX1 (BioGRID) [PMID 23663784, 30209976]; YBX3 (BioGRID) [PMID 23663784, 26170170, 30209976]; YTHDC1 (BioGRID) [PMID 30209976]; YTHDC2 (BioGRID) [PMID 30209976]; YTHDF1 (BioGRID) [PMID 29395067]; YTHDF2 (BioGRID) [PMID 29395067, 30209976]; YTHDF3 (BioGRID) [PMID 29395067]; YWHAB (BioGRID) [PMID 30209976]; YWHAE (BioGRID) [PMID 30209976]; YWHAG (BioGRID) [PMID 30209976]; YWHAQ (BioGRID) [PMID 30209976]; ZBTB14 (BioGRID) [PMID 26170170]; ZC3H4 (BioGRID) [PMID 26170170]; ZC3H7A (BioGRID) [PMID 29395067, 30995489]; ZC3H7B (BioGRID) [PMID 22939629]; ZC3HAV1 (BioGRID) [PMID 29395067, 30209976]; ZCCHC24 (BioGRID) [PMID 30209976]; ZCCHC3 (BioGRID) [PMID 23663784, 30209976].
RC3H1 interacts with ZCCHC4 (BioGRID) [PMID 30209976]; ZCCHC9 (BioGRID) [PMID 30209976]; ZFAND3 (BioGRID) [PMID 35831314]; ZFP36 (BioGRID) [PMID 29395067]; ZFR (BioGRID) [PMID 30209976]; ZNF326 (BioGRID) [PMID 26170170, 30209976]; ZNF512 (BioGRID) [PMID 30209976]; ZNF668 (BioGRID) [PMID 30209976]; ZRANB2 (BioGRID) [PMID 26170170].
RC3H1 is in a complex with NUFIP2 (CORUM) [PMID 29352114].